Organism: Caenorhabditis elegans
Source: TFLink, small- and large-scale evidence

Targets (1098):
mrpl-36, emc-6, wdr-23, nxt-1, tom-1, rpl-35A, pqn-21, syx-5, pgph-3, tiar-1, arx-2, rpl-3, atg9, immt-1, npp-19, sip-1, cnt-1, rpl-13, tomm-20, ced-5, mex-1, vps-51, pfd-1, mut-15, tipn-1,
cyb-1, rsp-1, snt-2, dnj-13, cab-1, npp-7, ncbp-1, nuo-1, drr-2, ccar-1, mrps-7, smc-5, gna-1, hsp-110, mog-4, ima-2, rpac-19, clsp-1, rpl-17, twf-2, hsp-60, cash-1, act-2, swsn-6, zig-1,
farl-11, fbxb-58, mif-3, spc-1, mel-46, rpy-1, rab-39, ostf-4, lis-1, hsp-3, haf-3, unc-14, rsp-8, lsy-2, apa-2, zwl-1, nhr-58, sre-1, nhr-256, tin-9.2, clu-1, sup-9, hrpu-1, cnnm-2, tbc-20,
twk-5, scc-2, tcer-1, acs-2, ptp-3, mdt-19, utp-20, mib-1, nhr-255, immp-1, gpb-2, ppfr-1, unc-104, vig-1, col-38, fubl-2, cox-4, aps-3, rps-15, unc-16, rps-29, snf-6, alg-2, dad-1, rtfo-1,
cpf-2, pbs-3, otub-2, rde-10, timm-17B.1, phip-1, copg-1, ubr-4, unc-59, srh-89, mrpl-23, frg-1, rps-20, aars-2, ldh-1, trap-3, rpl-21, rpl-19, hmg-1.1, glo-4, mdf-2, jtr-1, smg-8, dyn-1, gly-13,
rnp-6, aha-1, rpt-6, sax-2, rpl-23A.2, eef-1B.1, tpa-1, pan-1, daf-31, sorf-1, daf-3, dvc-1, dim-1, pbs-2, rpl-22, serp-1.1, nkb-3, set-16, ctf-4, symk-1, rsr-1, mak-2, adah-1, set-2, dnj-22,
erm-1, vps-25, ttc-4, trpp-10, epc-1, usp-39, cul-4, ptr-11, thoc-5, tasp-1, ipla-2, bath-36, mrpl-18, nol-56, hrpk-1, plrg-1, epg-9, sup-1, mdt-1.2, uba-2, egl-4, rde-8, ubc-18, akap-1, ubh-4,
sec-3, snr-6, trm-2A, fkb-1, ahsa-1, pdp-1, ptrn-1, atf-4, praf-3, usp-3, mab-5, nhr-175, tag-65, rfc-4, upp-1, hxk-2, sop-3, wdr-46, supr-1, rnh-2, fem-2, sma-9, fars-1, nhr-35, sws-1,
sec-24.1, pola-1, sec-61.G, knl-3, swp-1, air-2, pfd-4, lin-38, taf-3, asg-2, mrpl-37, efhd-1, mtch-1, smr-1, ptr-24, rps-10, rpsa-1, hpr-17, tag-281, jmjd-1.2, pabp-2, git-1, slc-36.4, unc-108, glb-32,
egli-1, atx-2, mekk-3, rsp-3, spr-2, pdi-6, nhr-34, perm-3, mrp-2, dnj-12, bag-1, lpd-6, strm-1, szy-20, col-2, unc-76, xbx-6, mev-1, eif-1, nhr-48, kbp-4, lit-1, ppgn-1, abcf-2, nhr-132,
acy-1, act-1, strl-1, cnk-1, sas-4, hrg-1, pisy-1, ifbp-1, tank-1, npp-6, srh-2, pqn-70, cyn-1, mrps-21, ppm-2, fic-1, vpr-1, rps-3A, ikke-1, dnj-10, paa-1, rpl-14, snu-66, taf-10, rict-1,
fipr-17, egl-30, npr-23, algn-5, mek-5, rpl-31, ppm-1.H, ubc-7, ears-2, pak-2, ant-1.1, pdi-3, mrpl-28, rab-7, swsn-9, reps-1, uggt-1, rsp-2, rbm-5, hpo-8, tag-322, rbd-1, vps-60, taf-12, cpt-2,
edc-4, fbxb-85, dnsn-1, phm-2, chk-1, piit-1, dus-2, vps-32.1, nspc-17, atg-9, epg-8, adm-2, malt-1, ifet-1, ruvb-2, met-1, nos-3, klp-18, eif-3.B, aip-1, mppb-1, fahd-1, cic-1, mrpl-40, mrpl-45,
rbx-1, ccch-3, mtm-3, ndk-1, hach-1, rpl-15, cest-5.1, cap-1, mboa-7, sri-5, metl-1, tag-342, tftc-1, hst-6, hat-1, pqn-87, vha-15, sly-1, attf-3, allo-1, rpl-9, hsp-16.41, hyls-1, sucl-1, cdk-4,
unc-80, glb-18, atp-2, cyc-2.1, rps-28, thoc-2, rbr-2, cls-2, ubc-6, dnj-28, mppa-1, pkc-3, pqn-80, rps-12, ekl-4, spd-5, rfp-1, enu-3.1, rps-24, krr-1, rps-4, alh-9, nhr-47, eif-2Bgamma, eas-1,
dpy-27, san-1, tbb-2, gcy-33, rpl-12, egl-21, clp-4, cox-5B, pbs-7, apb-1, ekl-5, sym-4, mig-5, rpl-29, rpb-7, rps-17, rde-2, cdo-1, sec-61.B, unc-50, eor-2, unc-85, sax-7, pkc-1, cdk-5,
let-630, npp-8, rps-14, tag-353, sms-2, rpl-34, smc-3, cogc-2, cyp-13A2, cdk-9, gpa-7, wwp-1, nasp-2, glr-6, dcn-1, his-72, rpl-26, his-4, math-33, pms-2, twk-43, mnk-1, tads-1, spe-39, lin-9,
lec-1, tctn-1, nol-10, sir-2.2, ddx-17, rft-2, mdf-1, cyn-3, unc-18, rpn-3, rpl-36A, nhr-57, aps-1, ceh-38, lgg-1, par-2, imb-3, wee-1.3, vha-8, hsp-16.2, ints-5, mtx-1, tag-123, ufd-3, cla-1,
cyc-1, pab-2, txbp-3, hrpu-2, kars-1, trap-2, ogt-1, rme-4, ubql-1, gfm-1, hmgs-1, dlc-1, aat-3, sup-35, srpa-68, cdc-6, txdc-9, vab-10, rpb-11, vang-1, skn-1, plp-2, smcl-1, trr-1, mep-1,
aagr-3, tin-13, pqn-51, trpp-9, rpl-5, act-3, sas-5, mrpl-1, mccc-1, eif-6, eef-1A.1, gras-1, rps-27, dlk-1, rpl-18, cyn-4, cct-8, prpf-4, eel-1, hasp-1, uev-1, dcp-66, smg-2, mbk-1, spat-1,
ufbp-1, srh-269, mec-12, dhs-25, cox-6B, gmps-1, rps-8, scpl-3, eif-2Bbeta, mtm-5, hrpf-2, rheb-1, rpb-4, col-72, mrps-17, rbbp-5, maa-1, col-63, vps-24, nra-2, mrg-1, hex-3, tig-2, cJTB-like, tag-280,
dhhc-7, arrd-19, cpf-1, abcf-3, tbc-11, him-17, kel-3, atg-16.1, arrd-18, ttc-7, rsl-24D1, mif-4, atfs-1, eif-2Bdelta, sre-23, slrp-1, cmk-1, cdc-14, jhdm-1, akap-17A, sel-10, clec-126, nap-1, rpn-7, nol-58,
sor-3, rps-6, scyl-1, hrpa-1, fbxc-44, pig-1, gei-15, vps-2, aka-1, mics-1, hlh-30, cox-5A, sdha-1, nhr-78, timm-23, isy-1, ska-3, attf-2, let-858, arf-6, sti-1, ippk-1, rps-5, ttx-7, atf-2,
pqbp-1.1, atgp-1, mcm-2, ttll-4, lin-53, elb-1, ceh-20, taf-4, cox-14, ubl-5, rbx-2, shk-1, vps-4, dpm-3, pmk-2, mrpl-49, his-24, klp-16, lem-4, unc-37, gst-43, mtcu-2, dagl-2, taf-11.3, efl-1,
pqn-20, mel-26, bmy-1, rib-2, agt-2, tos-1, eef-2, fau-1, ergi-3, cebp-1, exos-4.1, mcm-5, yap-1, ekl-1, tent-5, tmed-10, wht-3, gei-6, lin-40, tin-9.1, pmt-2, exoc-8, misc-1, lin-54, nfyc-1,
lgg-2, vps-36, cdk-7, nduf-2.2, sym-3, inx-12, lmtr-3, cec-5, fce-2, umps-1, cogc-4, coh-1, mrps-16, har-1, vha-16, rsd-3, elt-1, snpn-1, ubxn-1, gcn-1, klc-1, mrps-28, cri-2, tiar-2, srbc-5,
tbg-1, drap-1, rps-27A, ntl-11, unc-40, npp-23, akt-2, hsr-9, gex-3, crh-1, zipt-9, unc-23, pas-4, znf-598, lin-36, tag-340, cct-6, crt-1, fubl-3, pafo-1, mcrs-1, rnf-121, kvs-3, icd-1, his-1,
lsy-22, gly-9, emb-1, icd-2, ppm-1.G, ztf-18, txdc-12.1, bir-1, rbm-39, nspf-1, cgef-1, eif-3.E, cpz-2, fan-1, fust-1, vhp-1, unc-36, rga-8, rpl-32, cup-2, fipp-1, ints-4, mys-1, lin-66, idhb-1,
dhhc-14, hinf-1, wrm-1, smn-1, memb-1, asb-2, cdc-48.1, nhr-142, lin-7, vha-12, pqn-41, impt-1, marc-6, pde-12, bli-6, rpl-8, top-2, mars-1, ran-5, rbg-1, cyn-10, orc-5, hcp-6, prp-8, nola-3,
ccz-1, calf-1, pbs-1, nrde-2, rpt-4, cgh-1, pole-1, vbh-1, fib-1, spcs-3, pix-1, dnj-9, nurf-1, chmp-7, ash-2, abtm-1, mrps-24, tbb-1, nhr-32, cct-1, kgb-1, lin-49, wrb-1, sec-15, ints-8,
dnj-11, myrf-2, vha-13, thoc-7, pigb-1, baf-1, nhr-68, dnj-14, tufm-1, his-2, unc-69, alh-3, hda-6, rpl-39, ftt-2, cept-2, marb-1, nrde-4, ska-1, dph-2, ima-1, eef-1B.2, cpsf-1, dscc-1, lin-13,
rpl-37A, smk-1, tag-30, pinn-1, hif-1, wts-1, ric-3, maph-1.1, spat-2, lsm-6, tag-325, rpt-2, lin-35, rpl-35, pqn-59, ile-2, gob-1, crh-2, eef-1G, gtsf-1, kin-20, ucr-2.1, osgl-1, rpl-38, smgl-2,
mrps-18B, pfd-6, nmat-2, hsp-90, rbc-2, clip-1, lin-56, prp-19, atg-18, mdt-6, snrp-40.1, znf-207, cbp-1, mrpl-47, rbg-3, ced-9, nep-26, rpl-4, ucr-2.2, rpl-7A, ztf-7, lpd-9, ung-1, rpb-12, panl-3,
algn-6, cye-1, ints-2, ruvb-1, coa-4, rps-3, atp-3, csb-1, col-71, manf-1, nfya-1, emr-1, gst-27, lst-5, gfi-3, ccnk-1, tba-1, spcs-2, scc-1, rpn-11, cnb-1, tofu-1, pcaf-1, romo-1, lim-9,
arp-11, lst-6, ssup-72, pcn-1, aak-2, sgt-1, kat-1, rsp-7, lin-23, lin-28, ints-9, nuo-2, hgap-2, erh-1, unc-62, dpy-10, nipi-3, tub-2, sacm-1L, fbxa-90, btbd-10, ani-1, lbp-9, cdka-1, dcaf-1,
daf-10, npp-13, usp-48, sec-16A.2, asic-2, ugtp-1, mdt-22, acin-1, epg-7, rps-15A, ran-1, srh-16, rps-23, mans-3, spas-1, aakg-5, rpl-23, let-70, zipt-11, mrps-35, atad-3, erfa-3, dao-5, zfp-3, ppk-3,
obr-4, gly-11, unc-42, tsp-12, pph-4.1, haf-6, stl-1, lig-4, ccdc-47, sna-2, rpl-11.2, nas-10, nlp-20, din-1, mfsd-6, rpl-36, ndc-80, bath-42, pifk-1B, hxk-3, pcmd-1, unc-60, cel-1, pfd-3, set-21,
dld-1, gsp-2, hmg-1.2, hum-5, urm-1, ucr-1, srh-76, vps-37, ssb-1, rpl-18A, his-3, dot-1.1, zfp-1, pdhk-2, nefr-1, got-2.2, clec-115, polh-1, his-48, ubq-2, rbm-25, cids-2, hpo-9, ubxn-3, snpc-3.4,
ubxn-2, pro-3, rsp-5, suf-1, daf-19, copz-1, rpb-5, rsp-6, rpl-28, cdl-1, rae-1, acr-18, gly-5, rab-18, dhs-29, natc-1, spds-1, col-42, gmeb-1, npp-3, lpd-7, gsa-1, rpl-6, dli-1, rab-3,
cogc-3, copa-1, algn-13, ocrl-1, hsp-6, lsy-13, spn-4, hir-1, set-4, aly-2, skih-2, tbc-18, sep-1, zip-4, dnj-19, npp-11, set-26, ddx-15, ragc-1, ify-1, atp-1, chst-1, lron-10, pcf-11, rpb-3,
tpp-2, tag-124, nhr-119, unc-112, rde-4, sftb-1, syf-2, chd-7, egg-5, lim-4, trm-1, alg-5, tre-1, ego-2, eif-3.C, copb-2, ubr-1, ent-6, fkb-6, algn-10, dpy-22, ins-39, ser-4, nmad-1, rpl-41.2,
rab-14, Y74C10AM.1, hda-11, seip-1, sma-2, mcm-4, mafr-1, atp-5, taf-6.2, mob-3, tbc-14, snr-3, iff-2, jmjd-4, rsu-1, dpy-23, ubc-25, glit-1, wve-1, hst-2, ags-3, inx-13, SRP54, rund-1, gbf-1,
fmo-5, pxd-1, glf-1, nhr-87, syd-2, gly-8, cup-14, lin-15B, coa-3, mrpl-17, jun-1, acl-1, cpi-2, ddp-1, lam-1, lgc-46, isw-1, rab-5, smgl-1, sqd-1, cysl-1, simr-1, aco-2, npp-18, col-117,
smu-1, npp-14, sco-1, cyn-7, imb-1, eif-3.I, rpn-5, evl-14, ipla-6, cap-2, mrck-1, spk-1, rps-21, hpr-9, acr-7, hel-1, rpl-24, unc-11, nhl-2, swsn-3, aipl-1, rps-19, vha-9

Transcription factor: sem-4 (Spalt-like protein sem-4)
